# NCOA3 (nuclear receptor coactivator 3) (part 1 of 2)

Organism: Homo sapiens
Source: TFLink, small- and large-scale evidence

Targets (7012):
A2ML1, A4GNT, AAAS, AAMDC, AAMP, AANAT, AARS1, AARSD1, ABCA12, ABCA3, ABCA5, ABCA6, ABCA8, ABCB4, ABCB6, ABCC1, ABCC11, ABCC2, ABCC3, ABCC8, ABCD4, ABCF2, ABCG8, ABHD1, ABHD10,
ABHD11, ABHD17B, ABHD17C, ABHD18, ABHD2, ABHD4, ABHD8, ABI1, ABL1, ABL2, ABLIM3, ABRA, ABRACL, ABT1, ABTB2, ABTB3, ACACB, ACAD10, ACAD8, ACAD9, ACADL, ACADSB, ACADVL, ACAN, ACAP2,
ACAT2, ACBD3, ACBD6, ACER2, ACER3, ACIN1, ACKR2, ACKR5, ACO2, ACOT11, ACOT12, ACOT13, ACOT2, ACOT6, ACOT8, ACOX1, ACP1, ACP2, ACP3, ACP6, ACSBG2, ACSF3, ACSL3, ACSM1, ACTA1,
ACTG2, ACTL6B, ACTN1, ACTR10, ACTR1A, ACTR2, ACTR3, ACTR3B, ACTRT3, ACVR1, ACVR1C, ACVR2B, ACYP1, ACYP2, ADA2, ADAM12, ADAM2, ADAM20, ADAM8, ADAMTS1, ADAMTS19, ADAMTS6, ADAMTS7, ADAMTS9, ADAMTSL5,
ADAP1, ADAR, ADARB1, ADAT1, ADAT2, ADAT3, ADCK2, ADCY2, ADCY4, ADCY5, ADD1, ADD3, ADGRA3, ADGRB1, ADGRB3, ADGRD1, ADGRF1, ADGRF2P, ADGRF3, ADGRF4, ADGRG6, ADGRL2, ADGRV1, ADH1B, ADH1C,
ADH5, ADH7, ADHFE1, ADI1, ADIPOQ, ADIPOR1, ADIPOR2, ADNP, ADNP2, ADO, ADORA1, ADORA3, ADPGK, ADPRH, ADPRM, ADRA1A, ADSL, ADTRP, AEN, AFAP1, AFF1, AFF4, AFG1L, AFG3L2, AGA,
AGAP2, AGBL2, AGBL3, AGFG1, AGFG2, AGK, AGL, AGO2, AGO4, AGPAT1, AGPAT3, AGR2, AGTPBP1, AGTR1, AGTRAP, AGXT2, AHCTF1, AHCY, AHCYL1, AHCYL2, AHDC1, AHNAK, AHSA1, AIF1L, AIFM2,
AIM2, AIP, AIRE, AIRIM, AJAP1, AJUBA, AK2, AK5, AK7, AK8, AK9, AKAP1, AKAP11, AKAP12, AKAP19, AKAP5, AKAP6, AKAP7, AKAP8, AKAP8L, AKAP9, AKIRIN2, AKNAD1, AKR1A1, AKR1B1,
AKR1C3, AKR1E2, AKR7A2, AKT1, ALAD, ALAS1, ALCAM, ALDH1A2, ALDH2, ALDH3B2, ALDH4A1, ALDH6A1, ALDH7A1, ALDOA, ALG1, ALG14, ALG2, ALG5, ALG6, ALG8, ALK, ALKBH1, ALKBH2, ALKBH3, ALKBH4,
ALPK1, ALPL, ALPP, ALS2, AMACR, AMBRA1, AMDHD1, AMDHD2, AMER3, AMIGO2, AMMECR1L, AMN1, AMOT, AMPD1, AMZ1, ANAPC13, ANAPC15, ANAPC16, ANAPC2, ANAPC5, ANAPC7, ANG, ANGPTL1, ANGPTL3, ANGPTL4,
ANK2, ANK3, ANKAR, ANKFY1, ANKH, ANKHD1, ANKHD1-EIF4EBP3, ANKIB1, ANKLE2, ANKMY1, ANKRA2, ANKRD1, ANKRD12, ANKRD13C-DT, ANKRD13D, ANKRD16, ANKRD17, ANKRD2, ANKRD22, ANKRD23, ANKRD26, ANKRD28, ANKRD29, ANKRD31, ANKRD34A,
ANKRD35, ANKRD39, ANKRD40, ANKRD42, ANKRD44, ANKRD46, ANKRD50, ANKRD54, ANKRD55, ANKRD60, ANKRD66, ANKRD7, ANKS1A, ANKS1B, ANKZF1, ANLN, ANO4, ANO5, ANO6, ANP32A, ANP32E, ANTKMT, ANTXR2, ANXA11, ANXA2,
ANXA3, ANXA4, ANXA6, ANXA9, AOPEP, AOX1, AP1AR, AP1G1, AP1M2, AP1S1, AP1S2, AP2A2, AP2S1, AP3S2, AP4B1, AP4E1, AP4M1, AP4S1, AP5M1, AP5Z1, APAF1, APBA2, APBA3, APBB2, APC,
APEX1, APH1B, APLF, APLP2, APOBEC3H, APOBEC4, APOC3, APOF, APPBP2, APTX, AQP11, AQP3, AQP5, AQP7, AQR, ARAP2, ARB2A, AREG, AREL1, ARF3, ARF6, ARFGEF2, ARFGEF3, ARFIP1, ARFIP2,
ARG2, ARHGAP1, ARHGAP12, ARHGAP17, ARHGAP18, ARHGAP19, ARHGAP21, ARHGAP22, ARHGAP24, ARHGAP26, ARHGAP32, ARHGAP39, ARHGAP40, ARHGAP45, ARHGAP9, ARHGDIA, ARHGDIB, ARHGDIG, ARHGEF1, ARHGEF10L, ARHGEF11, ARHGEF12, ARHGEF16, ARHGEF19, ARHGEF2,
ARHGEF28, ARHGEF37, ARHGEF38, ARHGEF4, ARHGEF5, ARHGEF7, ARID1A, ARID1B, ARID2, ARID3A, ARID3B, ARID3C, ARID4A, ARID4B, ARID5B, ARIH1, ARL1, ARL13B, ARL14EP, ARL2, ARL2-SNX15, ARL4A, ARL5B, ARL6, ARL6IP1,
ARL6IP6, ARL8B, ARLN, ARMC1, ARMC10, ARMC12, ARMC3, ARMC9, ARMCX1, ARMCX2, ARMCX6, ARMH4, ARNT, ARPC1A, ARPC1B, ARPC2, ARPC3, ARPC4, ARPC4-TTLL3, ARPC5, ARPC5L, ARRB2, ARRDC1, ARRDC2, ARRDC3,
ARRDC4, ARSK, ART3, ART4, ASB13, ASB16, ASB3, ASB7, ASB9, ASCC2, ASCL2, ASCL4, ASDURF, ASF1A, ASH1L, ASNSD1, ASPG, ASPH, ASPHD1, ASPHD2, ASS1, ASXL1, ASXL2, ATAD2, ATAD2B,
ATE1, ATF2, ATF7, ATF7-NPFF, ATF7IP, ATG10, ATG12, ATG13, ATG14, ATG16L1, ATG16L2, ATG2B, ATG3, ATG5, ATG9B, ATL1, ATL2, ATL3, ATM, ATOH1, ATOH7, ATOSA, ATP11A, ATP11B, ATP13A2,
ATP13A4, ATP2A2, ATP2B1, ATP2B4, ATP2C1, ATP2C2, ATP5F1B, ATP5F1C, ATP5MC1, ATP5MC2, ATP5ME, ATP5MF-PTCD1, ATP5MG, ATP5MJ, ATP5MK, ATP5PD, ATP5PO, ATP6AP1, ATP6AP1L, ATP6AP2, ATP6V0A4, ATP6V0D1, ATP6V0D2, ATP6V0E1, ATP6V0E2,
ATP6V1B1, ATP6V1C1, ATP6V1D, ATP6V1E1, ATP6V1G1, ATP8B1, ATP8B4, ATP9A, ATPAF2, ATPSCKMT, ATR, ATRN, ATXN1L, ATXN2, ATXN2L, ATXN3, ATXN7, ATXN7L1, ATXN7L2, ATXN7L3B, AUH, AURKAIP1, AUTS2, AVL9, AVPI1,
AVPR1A, AVPR1B, AXDND1, AXIN2, AZI2, AZIN1, B3GALNT1, B3GALNT2, B3GALT5, B3GALT6, B3GNT2, B3GNT8, B4GALNT1, B4GALT4, B4GALT5, B4GALT6, B4GALT7, BABAM2, BACE1, BACE2, BAG1, BAG5, BAG6, BAIAP2L1, BAIAP2L2,
BANF1, BANF2, BANK1, BASP1, BATF, BATF2, BAX, BAZ1B, BAZ2A, BAZ2B, BBIP1, BBOF1, BBS1, BBS10, BBS12, BBS4, BBS9, BBX, BCAM, BCAN, BCAP29, BCAR1, BCAR3, BCAS1, BCAS2,
BCAS3, BCAS4, BCCIP, BCHE, BCKDHA, BCL10, BCL2, BCL2L13, BCL2L14, BCL2L2, BCL3, BCL6, BCL7B, BCL7C, BCL9, BCO1, BCR, BDKRB1, BDNF, BECN1, BEGAIN, BEND3, BEND5, BEND6, BEND7,
BET1, BEX4, BFSP1, BHLHE40, BHLHE41, BICDL1, BICDL2, BICRAL, BIRC2, BIRC3, BIRC5, BIRC6, BIRC7, BLACE, BLNK, BLOC1S1, BLOC1S3, BLOC1S5, BLOC1S5-TXNDC5, BLTP2, BLTP3A, BLVRB, BLZF1, BMERB1, BMF,
BMP2K, BMP4, BMPER, BMPR1B, BMPR2, BMS1, BNC1, BNC2, BNIP1, BNIP3L, BNIPL, BOD1, BOD1L1, BOLA1, BOLA3, BOP1, BORCS5, BORCS6, BORCS7, BORCS7-ASMT, BORCS8, BPGM, BPHL, BPIFB1, BPTF,
BRAP, BRCA1, BRCA2, BRD2, BRD8, BRD9, BRF1, BRI3, BRI3BP, BRICD5, BRINP2, BRINP3, BRIP1, BRIX1, BRME1, BROX, BRPF3, BRSK1, BRWD1, BRWD3, BSDC1, BSG, BTAF1, BTBD1, BTBD10,
BTBD18, BTBD19, BTBD6, BTD, BTF3, BTF3L4, BTG1, BTG2, BTK, BTN3A3, BTNL8, BTRC, BUB3, BUD13, BZW1, BZW2, C10orf53, C10orf90, C11orf16, C11orf71, C11orf98, C12orf42, C12orf43, C12orf56, C14orf119,
C14orf132, C14orf39, C14orf93, C15orf40, C15orf61, C16orf46, C16orf96, C17orf58, C17orf75, C18orf32, C18orf54, C19orf12, C19orf33, C19orf38, C19orf44, C19orf47, C19orf48P, C1GALT1C1L, C1orf105, C1orf115, C1orf159, C1orf162, C1orf185, C1orf21, C1orf53,
C1orf54, C1orf56, C1orf74, C1QTNF2, C1QTNF6, C1QTNF9, C1QTNF9B, C1R, C22orf15, C22orf46P, C2CD2L, C2CD3, C2CD4C, C2CD4D, C2CD5, C2orf42, C2orf66, C2orf76, C2orf92, C3orf38, C3orf49, C3orf70, C4BPA, C4BPB, C4orf36,
C4orf46, C4orf54, C5, C5AR1, C5AR2, C5orf15, C5orf24, C5orf46, C5orf52, C6orf120, C6orf141, C6orf58, C6orf62, C6orf89, C7orf25, C8orf33, C8orf34, C8orf44, C8orf76, C8orf88, C9orf152, C9orf43, C9orf50, C9orf85, CA1,
CA10, CA11, CA12, CA13, CA14, CA2, CA4, CA5A, CA8, CA9, CAAP1, CAB39L, CABLES1, CABP1, CABP2, CACNA1A, CACNA1C, CACNA2D1, CACUL1, CACYBP, CAD, CADM1, CADPS, CADPS2, CAGE1,
CALB2, CALCOCO1, CALCR, CALM1, CALM2, CALM3, CALN1, CALR3, CAMK2D, CAMK2G, CAMKK1, CAMKMT, CAMP, CAMSAP1, CAMSAP2, CAMTA2, CAND1, CANX, CAP2, CAPG, CAPN1, CAPN10, CAPN11, CAPN12, CAPN13,
CAPN14, CAPN2, CAPN7, CAPN8, CAPRIN2, CAPS2, CAPZA1, CAPZA2, CARD10, CARD14, CARD8, CARF, CARINH, CARM1, CARMIL1, CARS2, CARTPT, CASKIN2, CASP14, CASP3, CASP7, CASP8, CASP9, CASQ2, CASS4,
CAST, CASTOR1, CASTOR3P, CAT, CATSPER3, CATSPERD, CATSPERT, CAVIN2, CBLC, CBLL1, CBLL2, CBLN3, CBR1, CBR3, CBR4, CBX3, CBX5, CBY1, CBY3, CC2D1A, CC2D1B, CC2D2B, CCAR1, CCDC106, CCDC107,
CCDC117, CCDC12, CCDC122, CCDC124, CCDC126, CCDC127, CCDC137, CCDC138, CCDC148, CCDC15, CCDC150, CCDC159, CCDC163, CCDC169, CCDC170, CCDC171, CCDC174, CCDC177, CCDC180, CCDC181, CCDC183, CCDC186, CCDC191, CCDC192, CCDC196,
CCDC28A, CCDC28A-AS1, CCDC3, CCDC32, CCDC33, CCDC38, CCDC39, CCDC43, CCDC47, CCDC57, CCDC59, CCDC61, CCDC62, CCDC70, CCDC71L, CCDC77, CCDC81, CCDC83, CCDC85C, CCDC87, CCDC88A, CCDC88C, CCDC89, CCDC90B, CCDC93,
CCL17, CCL19, CCN2, CCN5, CCNB1, CCND1, CCNE2, CCNG2, CCNI, CCNL1, CCNL2, CCNP, CCNT1, CCNY, CCNYL1, CCPG1, CCR3, CCS, CCSER1, CCT2, CCT3, CCT4, CCT5, CCT6A, CCT8,
CD101, CD164, CD1E, CD200R1, CD200R1L, CD22, CD244, CD276, CD2AP, CD2BP2, CD300LD, CD300LG, CD38, CD3D, CD4, CD46, CD47, CD53, CD55, CD58, CD59, CD6, CD63, CD80, CD8A,
CDC26, CDC27, CDC34, CDC40, CDC42BPA, CDC42SE1, CDC50A, CDC5L, CDC73, CDCA2, CDCA3, CDCA4, CDCA7L, CDCA8, CDH10, CDH13, CDH17, CDH18, CDH20, CDH26, CDH3, CDH5, CDH6, CDHR3, CDHR4,
CDIN1, CDIP1, CDIPT, CDK11A, CDK18, CDK2, CDK20, CDK2AP1, CDK5RAP1, CDK7, CDK8, CDKAL1, CDKL1, CDKL2, CDKL3, CDKL5, CDKN1B, CDKN2AIP, CDKN2C, CDS1, CDYL2, CEACAM5, CEACAM6, CEACAM7, CEACAM8,
CEBPE, CEBPZOS, CECR2, CELF1, CELF3, CELSR1, CENATAC, CENPA, CENPH, CENPK, CENPL, CENPM, CENPO, CENPP, CENPQ, CEP104, CEP112, CEP120, CEP135, CEP15, CEP162, CEP164, CEP192, CEP250, CEP290,
CEP350, CEP43, CEP44, CEP57L1, CEP68, CEP70, CEP78, CEP83, CEP89, CEP95, CERKL, CERS2, CERS5, CETN3, CFAP126, CFAP141, CFAP20, CFAP206, CFAP20DC, CFAP210, CFAP251, CFAP298-TCP10L, CFAP418, CFAP44, CFAP45,
CFAP52, CFAP69, CFAP70, CFAP77, CFAP90, CFAP91, CFAP92, CFAP97, CFAP97D1, CFDP1, CFI, CFL2, CFLAR, CGGBP1, CGN, CGREF1, CGRRF1, CHAF1A, CHAT, CHCHD1, CHCHD2, CHCHD3, CHCHD4, CHCHD6, CHCHD7,
CHCT1, CHD1, CHD1L, CHD3, CHD4, CHD7, CHD8, CHD9, CHDH, CHERP, CHIA, CHIC1, CHIC2, CHKA, CHKB-CPT1B, CHL1, CHLSN, CHML, CHMP1B, CHMP2B, CHMP4A, CHMP4B, CHMP4C, CHMP5, CHN2,
CHP1, CHP2, CHPF2, CHPT1, CHRAC1, CHRD, CHRM5, CHRNA5, CHRNB1, CHST12, CHST15, CHSY3, CHTF18, CHTF8, CHUK, CHURC1, CHURC1-FNTB, CIAO2A, CIART, CIB3, CIBAR1, CIC, CIMAP3, CIP2A, CIPC,
CIRBP, CIRSR, CISD1, CISD2, CIT, CITED2, CIZ1, CKAP2, CKAP2L, CKAP5, CKM, CKS1B, CKS2, CLASP1, CLASP2, CLASRP, CLCA2, CLCC1, CLCF1, CLCN2, CLCN3, CLCN4, CLCN6, CLDN22, CLDN23,
CLDN24, CLDN25, CLDN34, CLDN4, CLDN6, CLEC11A, CLEC16A, CLEC17A, CLEC1A, CLEC4A, CLHC1, CLIC1, CLIC4, CLIP1, CLIP2, CLIP4, CLK3, CLK4, CLLU1-AS1, CLMB, CLMP, CLN3, CLN8, CLNK, CLNS1A,
CLPB, CLPX, CLSTN1, CLSTN2, CLSTN3, CLTA, CLTB, CLTC, CLTCL1, CLXN, CLYBL, CMC1, CMC2, CMC4, CMSS1, CMTM6, CMTR1, CNBD1, CNDP2, CNGA1, CNGA3, CNIH3, CNN1, CNNM2, CNNM3,
CNOT1, CNOT11, CNOT2, CNOT4, CNOT6, CNOT6L, CNP, CNPPD1, CNPY1, CNPY2, CNR1, CNST, CNTLN, CNTN1, CNTN4, CNTNAP2, CNTNAP4, CNTRL, COA4, COA6, COA7, COA8, COBLL1, COCH, COG6,
COG7, COG8, COIL, COL16A1, COL18A1, COL21A1, COL24A1, COL25A1, COL28A1, COL4A2, COL4A6, COL6A1, COL6A2, COL9A3, COLQ, COMMD1, COMMD10, COMMD2, COMMD3-BMI1, COMMD6, COMMD7, COMMD8, COMMD9, COMT, COMTD1,
COP1, COPB2, COPE, COPG1, COPG2, COPS2, COPS3, COPS4, COPS7B, COQ10B, COQ2, COQ4, COQ5, COQ6, COQ8B, CORO2A, CORO2B, COX11, COX15, COX16, COX17, COX18, COX19, COX20, COX5A,
COX5B, COX6A1, COX7A2L, COX7C, COX8A, COXFA4, CP, CPA2, CPA3, CPA4, CPA6, CPAMD8, CPAP, CPEB1, CPEB3, CPEB4, CPHXL, CPLANE1, CPNE1, CPNE9, CPOX, CPPED1, CPQ, CPS1, CPSF1,
CPSF2, CPSF3, CPSF4, CPSF6, CPSF7, CPT1A, CPVL, CR2, CRACD, CRACDL, CRADD, CRAMP1, CRAT, CRBN, CREB3L1, CREB3L2, CREB3L3, CREB3L4, CREB5, CREBBP, CREBL2, CREBRF, CREG2, CREM, CRIPAK,
CRIPT, CRISP1, CRISP2, CRISP3, CRKL, CROT, CRPPA, CRTC2, CRTC3, CRYBG1, CRYBG2, CRYBG3, CRYGA, CRYL1, CS, CSF2RB, CSHL1, CSKMT, CSMD3, CSNK1A1, CSNK1D, CSNK1E, CSNK2B, CSPG4, CSPP1,
CSRNP2, CSRP2, CST5, CST8, CST9L, CSTA, CSTF1, CSTF2T, CSTPP1, CTAGE1, CTBP1, CTBP2, CTCF, CTDNEP1, CTDSP1, CTDSPL2, CTF1, CTHRC1, CTNNA1, CTNNAL1, CTNND1, CTNND2, CTNS, CTPS1, CTPS2,
CTRB1, CTRB2, CTSB, CTSD, CTSG, CTSK, CTTNBP2, CTU2, CTXN3, CUEDC1, CUL2, CUL3, CUL4A, CUL9, CUTA, CUX1, CWC15, CWC27, CXCL13, CXCL16, CXCL2, CXCL9, CXorf58, CXXC4, CYB561,
CYB5B, CYB5D1, CYB5R4, CYCS, CYLC2, CYP11B1, CYP1A1, CYP1B1, CYP20A1, CYP24A1, CYP26A1, CYP27A1, CYP27B1, CYP27C1, CYP2B6, CYP2E1, CYP2R1, CYP39A1, CYP3A43, CYP4B1, CYP4F11, CYP4F3, CYP51A1, CYREN, CYSRT1,
CYTH1, CYTH3, CYTIP, D2HGDH, DAAM1, DAD1, DAGLB, DAND5, DAO, DAP, DAP3, DAPK3, DAPP1, DARS2, DAZAP1, DBI, DBNDD1, DBT, DBX2, DCAF10, DCAF11, DCAF13, DCAF17, DCAF4, DCAF4L1,
DCAF7, DCAF8, DCAKD, DCANP1, DCBLD1, DCBLD2, DCDC2, DCDC2C, DCLRE1A, DCLRE1B, DCLRE1C, DCPH1, DCSTAMP, DCTN4, DCTN5, DCTPP1, DCUN1D3, DCUN1D4, DDAH2, DDB2, DDHD1, DDI2, DDIT3, DDIT4, DDIT4L,
DDX18, DDX19A, DDX19B, DDX21, DDX25, DDX27, DDX39A, DDX39B, DDX41, DDX42, DDX47, DDX54, DDX55, DDX59, DDX6, DEAF1, DECR1, DECR2, DEDD, DEDD2, DEF6, DEGS2, DEMA1, DENND10, DENND1B,
DENND2C, DENND2D, DENND3, DENND4A, DENND4C, DENND5A, DENND5B, DENND6A, DENND6B, DENR, DEPDC1, DEPP1, DEPTOR, DERL1, DERPC, DET1, DEXI, DFFA, DGAT2, DGKA, DGKD, DGLUCY, DGUOK, DHCR24, DHDDS,
DHDH, DHFR2, DHRS13, DHRS7, DHRSX, DHTKD1, DHX29, DHX30, DHX35, DHX36, DHX37, DHX40, DHX57, DHX9, DIAPH3, DIO2, DIP2A, DIP2B, DIPK2A, DIS3L, DISC1, DIXDC1, DLC1, DLG2, DLG4,
DLG5, DLK2, DLL3, DLST, DLX2, DMAC2L, DMAP1, DMGDH, DMRT1, DMRT2, DMTF1, DMXL1, DMXL2, DNA2, DNAAF1, DNAAF10, DNAAF11, DNAAF19, DNAAF3, DNAAF5, DNAAF6, DNAH10, DNAH14, DNAH3, DNAH5,
DNAH7, DNAI1, DNAI3, DNAI4, DNAI7, DNAJA1, DNAJA3, DNAJB1, DNAJB11, DNAJB12, DNAJB13, DNAJB14, DNAJB9, DNAJC1, DNAJC11, DNAJC12, DNAJC13, DNAJC15, DNAJC16, DNAJC17, DNAJC24, DNAJC25, DNAJC25-GNG10, DNAJC27, DNAJC5,
DNAJC5B, DNAJC6, DNAJC8, DNASE1, DNASE1L1, DNASE2B, DNHD1, DNM1L, DNM3, DNMBP, DNMT1, DNPEP, DNPH1, DNTTIP1, DOCK1, DOCK10, DOCK3, DOCK4, DOCK6, DOCK8, DOCK9, DOK5, DOK7, DOLK, DONSON,
DOP1A, DOP1B, DORIP1, DPAGT1, DPEP2, DPF2, DPF3, DPH1, DPH2, DPM1, DPP4, DPP8, DPY19L1, DPY19L3, DPY19L4, DPY30, DPYS, DPYSL4, DR1, DRAM1, DRAM2, DRC1, DRC10, DRC12, DRC2,
DRC3, DRC9, DROSHA, DSC1, DSCC1, DSG4, DSN1, DSP, DST, DSTN, DSTYK, DTD2, DTHD1, DTL, DTNA, DTNB, DTWD1, DUS2, DUSP11, DUSP12, DUSP16, DUSP2, DUSP23, DUSP28, DUSP29,
DUSP6, DUSP7, DUXA, DVL2, DYDC1, DYNC1H1, DYNC1I2, DYNC1LI1, DYNC2I1, DYNC2I2, DYNC2LI1, DYNLRB2, DYNLT3, DYNLT4, DYRK1B, DYRK3, DYSF, DZANK1, DZIP1L, DZIP3, E2F2, E2F3, E2F4, E2F5, E4F1,
EAF1, EAF2, EAPP, EBAG9, EBF2, ECE2, ECH1, ECHDC1, ECHDC2, ECI1, ECI2, ECM2, ECSIT, ECT2, EDC3, EDDM3B, EDEM1, EDEM3, EDN1, EDNRA, EEA1, EED, EEF1A1, EEF1AKMT1, EEF1AKMT2,
EEF1AKMT3, EEF1AKMT4, EEF1AKMT4-ECE2, EEF1B2, EEF2, EEF2K, EEFSEC, EEIG2, EFCAB10, EFCAB11, EFCAB12, EFCAB14, EFCAB3, EFCAB7, EFEMP2, EFHB, EFHC1, EFHD1, EFNA1, EFNB2, EFNB3, EFTUD2, EGF, EGLN2, EGLN3,
EGR1, EHBP1L1, EHD1, EHD3, EHD4, EHF, EHHADH, EHMT1, EHMT2, EID2, EID2B, EIF1B, EIF2A, EIF2AK2, EIF2AK3, EIF2B1, EIF2B2, EIF2B4, EIF2B5, EIF2D, EIF2S1, EIF3A, EIF3B, EIF3E, EIF3G,
EIF3H, EIF3K, EIF3M, EIF4A2, EIF4EBP3, EIF4ENIF1, EIF4G1, EIF4G2, EIF4H, EIF5A2, EIF5B, EIPR1, ELAPOR1, ELAPOR2, ELAVL3, ELF1, ELF3, ELF5, ELFN1, ELFN2, ELK3, ELK4, ELMO2, ELOF1, ELOVL1,
ELOVL2, ELOVL4, ELP1, ELP2, ELP4, ELP5, EMC1, EMC2, EMC6, EMD, EME1, EML1, EML3, EML4, EML5, EML6, EMP1, EMSY, EN2, ENAH, ENC1, ENKUR, ENO1, ENO3, ENO4,
ENOPH1, ENOSF1, ENOX1, ENPEP, ENPP1, ENPP3, ENPP4, ENPP5, ENSA, ENTPD1, ENTPD5, ENTPD8, ENY2, EOGT, EP400P1, EPB41L2, EPB41L4A, EPB41L4B, EPC2, EPCAM, EPGN, EPHA1, EPHA10, EPHA3, EPHA4,
EPHA6, EPHB4, EPHX2, EPM2AIP1, EPN2, EPO, EPS15L1, EPS8, EPX, EQTN, ERAL1, ERBB2, ERBB3, ERBB4, ERBIN, ERCC1, ERCC6L2, ERCC8, ERFL, ERGIC1, ERH, ERI2, ERICH1, ERICH2, ERICH5,
ERICH6, ERICH6B, ERLEC1, ERLN, ERMN, ERN1, ERN2, ERO1A, ERP27, ERP29, ERP44, ERRFI1, ERVK3-1, ERVW-1, ESCO1, ESD, ESF1, ESPL1, ESR1, ESRP1, ESRP2, ESRRA, ESYT1, ESYT2, ESYT3,
ETFA, ETFDH, ETNK1, ETNK2, ETNPPL, ETV6, EVL, EVPLL, EWSR1, EXD1, EXD2, EXD3, EXOC1, EXOC3L1, EXOC4, EXOC5, EXOC8, EXOSC1, EXOSC10, EXOSC3, EXOSC4, EXOSC6, EXOSC8, EXOSC9, EXPH5,
EXTL1, EYA1, EYA3, EYA4, EZH2, F11R, F13A1, F2, F2RL1, F3, F5, F7, F8, FAABTP, FAAP24, FABP5, FABP6, FABP7, FADD, FADS2, FAF1, FAF2, FAHD2A, FAM107B, FAM110B,
FAM110C, FAM111B, FAM114A2, FAM117A, FAM120A2P, FAM13A, FAM149B1, FAM151B, FAM156A, FAM161A, FAM161B, FAM163A, FAM168A, FAM168B, FAM171A1, FAM171B, FAM174B, FAM177B, FAM178B, FAM181A, FAM185A, FAM187A, FAM193A, FAM204A, FAM20A,
FAM216A, FAM217B, FAM219A, FAM219B, FAM220A, FAM221A, FAM222A, FAM222B, FAM227B, FAM228B, FAM229B, FAM234A, FAM234B, FAM237B, FAM24B, FAM3B, FAM3C, FAM47E, FAM53C, FAM76A, FAM76B, FAM89B, FAM8A1, FAM91A1, FAM9A,
FAM9B, FANCA, FANCC, FANCD2, FANCD2OS, FANCG, FANCI, FANCL, FANCM, FAR1, FARP2, FASTKD1, FASTKD3, FASTKD5, FAT1, FAT2, FAT4, FATE1, FBH1, FBL, FBN1, FBXL13, FBXL16, FBXL18, FBXL19,
FBXL5, FBXL7, FBXL9P, FBXO10, FBXO11, FBXO15, FBXO17, FBXO21, FBXO22, FBXO25, FBXO27, FBXO30, FBXO31, FBXO32, FBXO33, FBXO34, FBXO38, FBXO4, FBXO41, FBXO42, FBXO43, FBXO45, FBXO5, FBXO9, FBXW11,
FBXW2, FBXW4, FBXW7, FCF1, FCGR2A, FCGRT, FCHO2, FCHSD2, FCSK, FDFT1, FDPS, FDX2, FDXR, FEM1A, FEN1, FER1L5, FERMT2, FERRY3, FEZ2, FFAR2, FGD3, FGD4, FGD6, FGF10, FGF16,
FGFR1, FGFR1OP2, FGFRL1, FGG, FGL1, FH, FHDC1, FHIP1A, FHIP2A, FHL2, FIBCD1, FIG4, FIGN, FILIP1, FILIP1L, FIS1, FITM1, FITM2, FKBP15, FKBP2, FKBP3, FKBP4, FKBP5, FKBP7, FKBP9,
FKSG59, FKTN, FLAD1, FLCN, FLG, FLNB, FLNC, FLOT1, FLRT3, FLT3, FLVCR2, FLYWCH2, FMC1, FMN1, FMNL2, FMO1, FMO4, FMO5, FMR1, FN1, FN3K, FNBP4, FNDC3B, FNDC4, FNIP1,
FNIP2, FNTB, FOSL2, FOXA1, FOXA3, FOXD1, FOXD3, FOXH1, FOXI3, FOXJ3, FOXL2, FOXM1, FOXN2, FOXN3, FOXP1, FOXQ1, FOXR1, FOXRED2, FPR1, FRA10AC1, FRAS1, FRAT1, FREM2, FRMD4A, FRMD4B,
FRMD6, FRRS1, FRS3, FRYL, FSBP, FSCN1, FSCN2, FSD1L, FSIP1, FSIP2, FST, FTCDNL1, FUBP1, FUCA2, FUNDC1, FUS, FUT6, FUZ, FXYD3, FYN, FYTTD1, FZD1, G2E3, G3BP2, G6PC3,
GAA, GABARAP, GABBR2, GABPB1, GABPB2, GABRA1, GABRP, GAD2, GADD45B, GADD45G, GAL, GAL3ST2, GALK1, GALK2, GALM, GALNS, GALNT10, GALNT11, GALNT12, GALNT13, GALNT14, GALNT16, GALNT18, GALNT4, GALNT6,
GALNT7, GALT, GAN, GANAB, GAPDH, GAPDHS, GAPVD1, GAR1, GARIN2, GARIN3, GARNL3, GARS1, GAS2L3, GAS6, GATA3, GATAD1, GATAD2B, GATB, GATC, GATD1, GATM, GBA1, GBF1, GBX2, GCA,
GCC2, GCFC2, GCH1, GCKR, GCN1, GCNA, GCNT1, GCNT2, GCNT4, GCNT7, GCSH, GDAP1, GDAP2, GDE1, GDF11, GDF15, GDF3, GDF5, GDF6, GDI2, GDPD1, GDPD3, GDPGP1, GEM, GEMIN2,
GEMIN5, GEMIN6, GEMIN7, GEMIN8, GEN1, GET4, GFER, GFM1, GFM2, GFOD2, GFUS, GGA1, GGA2, GGA3, GGACT, GGCT, GGCX, GGPS1, GGT1, GH1, GHR, GHSR, GID4, GIGYF2, GIMAP1,
GIMAP1-GIMAP5, GIMAP2, GIN1, GINS2, GIP, GIPC1, GIPC2, GIT2, GJA8, GJD4, GK, GK5, GLA, GLB1, GLCCI1, GLCE, GLDN, GLG1, GLI3, GLI4, GLIPR1, GLIPR1L1, GLIPR1L2, GLMP, GLO1,
GLP2R, GLRA1, GLRX3, GLS, GLS2, GLT6D1, GLT8D2, GLUD1, GLYR1, GMCL1, GMDS, GMEB1, GMEB2, GMFB, GMNN, GMPR2, GMPS, GNA12, GNA13, GNA14, GNAI3, GNB2, GNB5, GNG14, GNG3,
GNL3, GNL3L, GNLY, GNMT, GNPAT, GNPDA1, GNPDA2, GNPNAT1, GNPTAB, GNPTG, GNRH1, GNS, GOLGA2, GOLGA3, GOLGA4, GOLGA5, GOLGA7B, GOLGB1, GOLIM4, GOLPH3, GOLPH3L, GOLT1A, GOLT1B, GON4L, GOPC,
GORAB, GORASP2, GOSR2, GPALPP1, GPANK1, GPATCH2, GPATCH2L, GPATCH3, GPATCH4, GPBP1, GPC6, GPD1L, GPER1, GPHN, GPKOW, GPLD1, GPN3, GPNMB, GPR137, GPR137B, GPR137C, GPR146, GPR148, GPR149, GPR151,
GPR15LG, GPR160, GPR18, GPR21, GPR37, GPR37L1, GPR39, GPR52, GPR63, GPR75, GPRASP3, GPRC5A, GPRC5B, GPRIN2, GPT2, GPX2, GPX8, GRAMD1A, GRAMD1B, GRAMD1C, GRAMD2B, GRAMD4, GRB2, GREB1, GRHL2,
GRHL3, GRIK5, GRIP1, GRK3, GRK4, GRK7, GRM1, GRN, GRPEL2, GRXCR1, GSK3A, GSK3B, GSKIP, GSPT1, GSTA4, GSTCD, GSTM3, GSTM4, GSTP1, GSTZ1, GTF2A1, GTF2E1, GTF2H1, GTF2H3, GTF2I,
GTF2IRD1, GTF3C1, GTF3C2, GTF3C4, GTF3C5, GTF3C6, GTPBP2, GTSF1, GUCA1A, GUCA1B, GUCA1C, GUCA2A, GUCA2B, GUCY1B1, GUCY2D, GUF1, GUK1, GUSB, GXYLT1, GXYLT2, GYG1, GYS2, GZF1, H1-10, H1-3,
H1-6, H2AC1, H2AC11, H2AC12, H2AC14, H2AC18, H2AC4, H2AC6, H2AX, H2AZ1, H2BC11, H2BC12, H2BC13, H2BC14, H2BC15, H2BC21, H2BC26, H2BC3, H2BC4, H2BC5, H2BC9, H3-3A, H3C1, H4C1, HABP2,
HABP4, HACD1, HACD2, HACE1, HADHA, HAGH, HAPLN4, HAPSTR1, HARBI1, HAUS2, HAUS5, HBA1, HBM, HBP1, HBZ, HCAR1, HCFC1, HCFC1R1, HCFC2, HDAC2, HDAC4, HDAC7, HDAC9, HDC, HDGF,
HDGFL2, HDGFL3, HEATR1, HEATR4, HEATR5A, HEATR6, HEBP1, HECA, HECTD1, HECW2, HEG1, HELB, HELLS, HELQ, HELZ, HELZ2, HEMK2, HEPACAM2, HERC1, HERC5, HERPUD1, HES1, HESX1, HEXA, HEXIM1,
HEY2, HGD, HGSNAT, HHEX, HHLA1, HHLA2, HIBADH, HIBCH, HIF1A, HIF3A, HIGD1A, HIGD1C, HIGD2A, HIGD2B, HIKESHI, HILPDA, HINFP, HINT1, HIPK1, HIRIP3, HIVEP1, HJURP, HJV, HK1, HLCS,
HM13, HMBOX1, HMBS, HMCES, HMCN1, HMCN2, HMGA2, HMGB1, HMGB2, HMGB3, HMGCLL1, HMGCS1, HMGCS2, HMGN4, HMMR, HNMT, HNRNPA0, HNRNPA1, HNRNPA2B1, HNRNPA3, HNRNPC, HNRNPDL, HNRNPH2, HNRNPK, HNRNPL,
HNRNPLL, HNRNPUL2, HNRNPUL2-BSCL2, HOMER2, HOMEZ, HOOK2, HOPX, HORMAD1, HOXA1, HOXA4, HOXA6, HOXC10, HOXC13, HOXC6, HOXD1, HP, HP1BP3, HPCAL1, HPGDS, HPS1, HPS3, HPS5, HRCT1, HRH1, HRNR,
HS2ST1, HS3ST3A1, HS3ST4, HS3ST5, HS6ST2, HSBP1L1, HSD11B1L, HSD17B11, HSD17B12, HSD17B2, HSD17B3, HSD17B4, HSDL1, HSDL2, HSF1, HSF2, HSH2D, HSP90AA1, HSP90AB1, HSPA1A, HSPA1B, HSPA4, HSPA4L, HSPA5, HSPA8,
HSPA9, HSPB8, HSPBAP1, HSPBP1, HSPE1, HSPE1-MOB4, HSPH1, HTD2, HTR5A, HUS1, HYAL4, HYCC1, HYCC2, HYDIN, HYI, HYKK, HYOU1, HYPK, IAH1, IAPP, IARS1, IBA57, IBTK, ICA1, ICAM2,
ICAM4, ICOS, ID1, IDE, IDH1, IDH3B, IDI1, IDI2, IER2, IER5, IFI44L, IFI6, IFIH1, IFIT2, IFITM10, IFNAR1, IFNL1, IFRD1, IFT122, IFT140, IFT22, IFT27, IFT38, IFT43, IFT46,
IFT56, IFT70A, IFT70B, IFT74, IGDCC3, IGF1R, IGF2BP2, IGF2R, IGFL4, IGFN1, IGHMBP2, IGHV3-21, IGKV2D-40, IGLJ4, IGLV11-55, IGLV6-57, IGLV9-49, IGSF11, IGSF22, IGSF3, IGSF6, IGSF9, IK, IKBIP, IKBKE,
IKBKG, IKZF5, IL10, IL10RA, IL12A, IL13RA1, IL15, IL15RA, IL17A, IL17D, IL17F, IL17RA, IL17RB, IL17RE, IL18RAP, IL1RAP, IL20, IL20RA, IL22, IL22RA2, IL23A, IL24, IL27, IL27RA, IL2RA,
IL31, IL36A, IL36RN, IL40, IL4I1, IL4R, IL5, IL5RA, IL7R, ILDR2, ILF2, ILF3, ILRUN, IMMP1L, IMMP2L, IMPDH1, INA, INAFM1, INAVA, INCA1, INF2, ING1, ING2, ING3, ING4,
ING5, INHA, INIP, INKA1, INKA2, INO80B, INO80B-WBP1, INPP1, INPP4B, INPP5D, INPP5F, INSIG1, INSL4, INSYN1, INSYN2A, INTS1, INTS11, INTS12, INTS13, INTS14, INTS15, INTS2, INTS3, INTS4, INTS5,
INTS6L, INTS7, INTS8, INVS, IP6K1, IPCEF1, IPMK, IPO11, IPO13, IPO4, IQANK1, IQCB1, IQCE, IQCH, IQCK, IQGAP1, IQGAP2, IQGAP3, IRAK1BP1, IRAK2, IRAK4, IRF2, IRF2BP2, IRF2BPL, IRF6,
IRF9, IRS1, IRX4, IRX5, ISCA1, ISCA2, ISCU, ISG15, ISG20, ISG20L2, ISL1, ISM2, IST1, ISY1, ITFG2, ITGA5, ITGA6, ITGA7, ITGAE, ITGAL, ITGB1, ITGB2, ITGB3, ITGB5, ITGB6,
ITGB7, ITGB8, ITK, ITLN2, ITPKC, ITPR1, ITPR3, ITSN1, ITSN2, IVL, IVNS1ABP, JADE1, JAGN1, JAK1, JAKMIP1, JARID2, JKAMP, JMJD1C, JMJD6, JMY, JOSD2, JPT2, JSRP1, JTB, JUND,
JUP, KALRN, KANSL2, KAT14, KAT5, KAT6A, KATNAL1, KATNAL2, KAZALD1, KAZN, KBTBD2, KBTBD4, KBTBD6, KCMF1, KCNAB1, KCNG3, KCNG4, KCNH8, KCNIP4, KCNJ13, KCNJ3, KCNJ8, KCNK1, KCNK2, KCNK6,
KCNMB3, KCNMB4, KCNN4, KCNV1, KCTD1, KCTD10, KCTD11, KCTD13, KCTD16, KCTD2, KCTD20, KCTD21, KCTD3, KCTD5, KCTD6, KCTD7, KCTD9, KDELR2, KDELR3, KDM1A, KDM3A, KDM4B, KDM4D, KDM5A, KDM6A,
KDM7A, KDM8, KDSR, KHDC1, KHDC4, KHDRBS1, KHDRBS3, KHSRP, KIAA0232, KIAA0319, KIAA0513, KIAA0586, KIAA0753, KIAA1143, KIAA1191, KIAA1217, KIAA1328, KIAA1549L, KIAA1958, KICS2, KIDINS220, KIF11, KIF12, KIF13A, KIF14,
KIF16B, KIF18A, KIF20B, KIF21A, KIF22, KIF23, KIF26B, KIF27, KIF3A, KIF3B, KIF3C, KIF4A, KIF5C, KIFBP, KIN, KIRREL1, KL, KLC2, KLF5, KLF6, KLHDC10, KLHDC2, KLHDC4, KLHL20, KLHL22,
KLHL23, KLHL24, KLHL26, KLHL28, KLHL32, KLHL36, KLHL38, KLHL42, KLHL5, KLHL8, KLK15, KLK2, KLK6, KLRG1, KMT2A, KMT2B, KMT2D, KMT2E, KMT5A, KMT5B, KNL1, KNTC1, KPNA2, KPNA3, KPNA4,
KPNA6, KPNA7, KPNB1, KPTN, KRABD1, KRABD3, KRAS, KRCC1, KREMEN2, KRIT1, KRR1, KRT13, KRT18, KRT19, KRT24, KRT3, KRT4, KRT6A, KRT6C, KRT7, KRT76, KRT8, KRT80, KRT81, KRT86,
KRTAP10-12, KRTAP10-3, KRTAP10-4, KRTAP10-6, KRTAP10-8, KRTAP10-9, KRTAP12-2, KRTAP24-1, KRTAP3-1, KRTAP5-10, KRTCAP3, KTN1, KYAT1, KYAT3, L2HGDH, L3HYPDH, L3MBTL3, LACC1, LACTB, LACTB2, LAD1, LAGE3, LALBA, LAMB1, LAMC1,
LAMP1, LAMTOR1, LAMTOR4, LAMTOR5, LAPTM4A, LARP1, LARP1B, LARP4, LARP4B, LARS1, LATS1, LATS2, LAX1, LBH, LBP, LCA5, LCE1B, LCE1C, LCE2A, LCE3D, LCE5A, LCMT2, LCN9, LCORL, LCP1,
LDAF1, LDAH, LDHA, LDHB, LDHC, LDLRAD4, LEMD1, LEMD3, LEO1, LEPR, LEPROT, LETMD1, LFNG, LGALS1, LGALS3, LGALS3BP, LGALS7, LGALS8, LGALSL, LGI3, LGMN, LGR4, LGR5, LGR6, LGSN,
LHFPL1, LHFPL4, LHFPL5, LHPP, LHX4, LIAS, LIFR, LIMA1, LIMCH1, LIMS1, LIN28A, LIN37, LIN52, LIN54, LIN7A, LIN7B, LINC03042, LINC03043, LINS1, LIPH, LIPT1, LLGL2, LLPH, LMAN2L, LMBR1,
LMBRD2, LMCD1, LMLN, LMNA, LMNB1, LMNTD1, LMO3, LMO7, LMTK2, LNP1, LNPEP, LNX1, LNX2, LOC112694756, LOC114841037, LOC402624, LOC645967, LONRF1, LOX, LOXL4, LPAR2, LPAR6, LPIN1, LPIN3, LPP,
LPXN, LRATD2, LRBA, LRCH1, LRCH3, LRFN3, LRIG1, LRIG2, LRIG3, LRMDA, LRP10, LRP12, LRP2, LRP2BP, LRP6, LRPPRC, LRR1, LRRC15, LRRC17, LRRC18, LRRC23, LRRC25, LRRC27, LRRC28, LRRC31,
LRRC36, LRRC37B, LRRC49, LRRC4C, LRRC57, LRRC58, LRRC59, LRRCC1, LRRD1, LRRFIP1, LRRFIP2, LRRIQ4, LRRN1, LRRN4CL, LRRTM2, LRSAM1, LRTM1, LSM11, LSM3, LSM5, LSM8, LSMEM1, LSR, LTA4H, LTAP1,
LTBP1, LTBP3, LTK, LTN1, LTV1, LUC7L, LUC7L2, LURAP1L, LUZP2, LXN, LY6D, LY6E, LYG2, LYN, LYPD6, LYPD6B, LYPLA2, LYPLAL1, LYRM2, LYRM7, LYSMD1, LYSMD2, LYSMD3, LYSMD4, LYZ,
LZTS3, MAB21L3, MAB21L4, MACC1, MACROD1, MACROH2A2, MAD2L1, MADD, MAEL, MAF, MAFG, MAG, MAGI2, MAGI3, MAK, MAL2, MALL, MAN1A2, MAN1B1, MAN2A1, MAN2C1, MANBA, MANBAL, MANEAL, MANSC1,
MAOB, MAP10, MAP1LC3B, MAP1LC3B2, MAP2, MAP2K1, MAP2K2, MAP2K5, MAP3K1, MAP3K11, MAP3K13, MAP3K3, MAP3K5, MAP3K8, MAP3K9, MAP4, MAP4K1, MAP4K5, MAP6D1, MAP7, MAP7D2, MAP9, MAPDA, MAPK1, MAPK10,
MAPK14, MAPK1IP1L, MAPK3, MAPK6, MAPK8, MAPK8IP3, MAPK9, MAPKAP1, MAPKAPK5, MAPRE1, MAPRE3, MARCHF10, MARCHF3, MARCHF4, MARCHF5, MARCHF6, MARCHF7, MARCHF8, MARCKSL1, MARCO, MARK1, MARK2, MARK3, MARK4, MARS2,
MAST4, MASTL, MAT1A, MAT2A, MATN3, MATN4, MATR3, MAU2, MAVS, MAX, MB, MBD4, MBD5, MBD6, MBIP, MBLAC2, MBNL1, MBOAT1, MBTD1, MBTPS1, MBTPS2, MCC, MCCC1, MCCC2, MCEE,
MCF2L2, MCFD2, MCL1, MCM2, MCM3, MCM4, MCM8, MCMBP, MCOLN1, MCTP2, MCU, MCUR1, MDH2, MDM2, MDM4, MDN1, MDP1, ME1, MEAK7, MECOM, MED12L, MED13, MED13L, MED18, MED19,
MED20, MED21, MED22, MED23, MED25, MED28, MED29, MED30, MED4, MED9, MEF2A, MEF2B, MEFV, MEGF9, MEI1, MEIKIN, MEIS1, MEIS2, MELK, MELTF, MEMO1, MEOX2, MEPCE, MERTK, MESP1,
MESP2, MET, METAP1, METAP2, METTL13, METTL15, METTL17, METTL18, METTL25, METTL4, METTL5, METTL8, MEX3A, MFAP3, MFAP4, MFF, MFSD12, MFSD6, MGAT1, MGAT2, MGAT4A, MGAT4D, MGAT5, MGLL, MGME1,
MGP, MGRN1, MGST1, MGST2, MGST3, MIA2, MIA3, MIB1, MICAL2, MICALL1, MICALL2, MICOS10, MICOS10-NBL1, MICOS13, MICU2, MID1IP1, MIDEAS, MIDN, MIGA2, MIMS1, MINDY1, MINDY2, MINDY3, MIOS, MIP,
MIPEP, MIPOL1, MIS18A, MIS18BP1, MITD1, MITF, MIX23, MIXL1, MKLN1, MKNK2, MKRN2, MKRN2OS, MKS1, MLC1, MLEC, MLF1, MLH1, MLH3, MLLT3, MLPH, MLX, MLXIP, MLYCD, MMAB, MMACHC,
MMADHC, MMD, MME, MMP10, MMP16, MMP17, MMP2, MMP7, MMS22L, MMUT, MNAT1, MNS1, MNX1, MOB1A, MOB1B, MOBP, MOCS2, MOCS3, MOGAT3, MOK, MON1A, MON1B, MON2, MORC2, MORF4L1,
MORN1, MORN2, MORN3, MORN5, MOV10, MOXD1, MPC1L, MPC2, MPDZ, MPHOSPH10, MPHOSPH6, MPHOSPH8, MPHOSPH9, MPIG6B, MPND, MPO, MPP4, MPP7, MPPED2, MPV17L2, MPZL2, MPZL3, MR1, MRC2, MRM3,
MROH2A, MROH2B, MRPL11, MRPL12, MRPL13, MRPL14, MRPL15, MRPL16, MRPL18, MRPL2, MRPL21, MRPL28, MRPL3, MRPL30, MRPL32, MRPL33, MRPL36, MRPL39, MRPL4, MRPL41, MRPL44, MRPL47, MRPL50, MRPL51, MRPL52
